Meckel's cartilage (part 2 of 2)
Danio rerio, ZFIN single-gene phenotypes, by affected structure or process

Meckel's cartilage is the bilaterally paired, rod-like, cartilaginous ventral component of the lower jaw, or ventral mandibular arch. It is typically resorbed in adults.

Identifier: ZFA:0001205
Synonyms: ventral mandibular cartilage
Parent terms: is a pharyngeal arch cartilage; part of ventral mandibular arch
Child terms with annotated genes: retroarticular  process (1); coronoid process (1)
Aspect: zebrafish anatomy

Genes whose perturbation gives this phenotype, continued:
- masp1: (decreased length) WT + MO1-masp1 + MO2-masp1 ZDB-PUB-110131-7
- mbtps1: (decreased size) mbtps1<tr6722/tr6722> (AB) ZDB-PUB-031119-11
- mecom: (shortened) WT + MO2-mecom ZDB-PUB-121120-12; (decreased distance palatoquadrate cartilage) mecom<co1005/co1005> ZDB-PUB-200212-13; (hypoplastic) mecom<co1005/co1005> ZDB-PUB-200212-13
- med14: (absent) med14<s231/s231> ZDB-PUB-151111-3
- mef2ca (myocyte enhancer factor 2ca): (decreased size) mef2ca<b1086/b1086> ZDB-PUB-220923-8; (mislocalised posteriorly) mef2ca<tn213/tn213> ZDB-PUB-970210-30; (decreased size) mef2ca<tn213/tn213> ZDB-PUB-970210-30; 1 more
- meis1b: (fused with hyosymplectic cartilage) WT + MO2-meis1b ZDB-PUB-130416-20; (fused with hyosymplectic cartilage) WT + MO2-meis1b + MO5-meis1b ZDB-PUB-130416-20; (fused with palatoquadrate cartilage) WT + MO2-meis1b + MO5-meis1b ZDB-PUB-130416-20; 1 more
- meis2a: (fused with palatoquadrate cartilage) WT + MO3-meis2a ZDB-PUB-130416-20
- mkxa: (decreased size) WT + MO1-mkxa + MO4-tp53 ZDB-PUB-091221-25; (decreased size) WT + MO2-mkxa ZDB-PUB-091221-25
- mmachc: (malformed) WT + MO1-mmachc + MO4-tp53 ZDB-PUB-141005-7; (increased distance palatoquadrate cartilage) mmachc<hg13/hg13> ZDB-PUB-230512-41
- mmp14a: (malformed) WT + MO4-mmp14a + MO5-tp53 ZDB-PUB-130125-14
- mpzl1l: (malformed) WT + MO2-mpzl1l ZDB-PUB-140529-6
- myf5: (malformed) twu3Tg + MO1-myf5 ZDB-PUB-130905-15; (malformed) AB + MO1-myf5 ZDB-PUB-130905-15; (malformed) AB + MO3-myf5 + MO4-tp53 ZDB-PUB-130905-15
- mynn: (absence of anatomical entity) mynn<ioz054Gt/ioz054Gt> ZDB-PUB-220622-19
- myo1ha: (deformed) TU + MO1-myo1ha ZDB-PUB-180710-16
- myo1hb: (deformed) TU + MO1-myo1hb ZDB-PUB-180710-16
- mysm1: (morphology) AB + MO1-mysm1 ZDB-PUB-170430-8
- nansa: (aplastic/hypoplastic) WT + MO1-nansa ZDB-PUB-160524-3
- nbas: (increased angle to ceratohyal cartilage) AB/TL + MO2-nbas ZDB-PUB-180622-45; (increased angle to ceratohyal cartilage) AB/TL + MO1-nbas ZDB-PUB-180622-45
- nectin1a: (morphology) nectin1a<la021885Tg/la021885Tg> ZDB-PUB-210114-12
- nfybb: (morphology) WT + MO1-nfybb ZDB-PUB-090518-22
- nkx2-3: (morphology) y1Tg + MO2-nkx2.3 (TU) ZDB-PUB-231201-6
- nkx2-5: (curved ventral) WT + MO2-nkx2.5 ZDB-PUB-170122-1; (curved ventral) nkx2.5<vu179/vu179> ZDB-PUB-170122-1; (curved ventral) WT + MO2-nkx2.5 + MO4-tp53 ZDB-PUB-170122-1
- nkx3-2: (malformed) WT + MO1-nkx3-2 ZDB-PUB-030304-17; (intensity) nkx3-2<uu2803/uu2803>; ba2Tg (AB) ZDB-PUB-210820-6; (posterior margin fused with palatoquadrate cartilage anterior margin) nkx3-2<uu2803/uu2803>; ba2Tg; zf3982Tg ZDB-PUB-221116-4; 3 more
- noc: (mislocalised dorsally) noc<m579/m579> (AB) ZDB-PUB-970210-31; (bent) noc<m579/m579> (AB) ZDB-PUB-970210-31
- nog1: (decreased size) WT + MO1-nog1 ZDB-PUB-080212-1
- nolc1 (nucleolar and coiled-body phosphoprotein 1): (increased angle to Meckel's cartilage) WT + MO3-nolc1 ZDB-PUB-190309-6; (shape) WT + MO1-nolc1 + MO2-nolc1 ZDB-PUB-120202-16; (decreased length) WT + MO1-nolc1 + MO2-nolc1 ZDB-PUB-120202-16
- nomo: (decreased size) nomo<zf3106/zf3106> ZDB-PUB-181213-5; (hypoplastic) nomo<zf3106/zf3106> ZDB-PUB-181213-5; (morphology) nomo<zf3106/zf3106> ZDB-PUB-181213-5
- nr1h3: (circular) WT + MO1-nr1h3 ZDB-PUB-131205-6; (shape) WT + MO1-nr1h3 ZDB-PUB-131205-6; (circular) WT + MO1-nr1h3 + MO4-tp53 ZDB-PUB-131205-6; 1 more
- nr3c1 (nuclear receptor subfamily 3, group C, member 1 (glucocorticoid receptor)): (disoriented) WT + MO2-nr3c1 ZDB-PUB-110317-12; (decreased size) WT + MO2-nr3c1 ZDB-PUB-110317-12; (fused with palatoquadrate cartilage) WT + MO2-nr3c1 ZDB-PUB-110317-12; 3 more
- nsd2: (deformed) WT + MO1-nsd2 ZDB-PUB-101018-30
- nucleolin: (bent) ncl<hi2078Tg/hi2078Tg> (AB/TU) ZDB-PUB-220629-7
- nup107: (absent) nup107<tsu068Gt/tsu068Gt> (AB) ZDB-PUB-120927-15
- nup62l: (absent) nup62l<zf3224/zf3224> (AB) ZDB-PUB-190908-1
- ocrl: (decreased length) AB/TL + MO3-ocrl ZDB-PUB-120111-34
- ofd1: (morphology) WT + MO1-ofd1 ZDB-PUB-081031-7
- ostn: (decreased length) ostn<ncv105/ncv105> ZDB-PUB-161221-8
- pak1: (morphology) WT + MO2-pak1 ZDB-PUB-140516-11
- panx3: (bent) WT + MO1-panx3 + MO4-tp53 ZDB-PUB-150718-4
- pappa2: (decreased size) WT + MO1-pappa2 + MO4-tp53 ZDB-PUB-140923-23; (absent) WT + MO1-pappa2 + MO4-tp53 ZDB-PUB-140923-23; (absent) WT + MO3-pappa2 + MO4-tp53 ZDB-PUB-140923-23; 3 more
- pappaa: (decreased length) pappaa<sa17987/sa17987> (AB) ZDB-PUB-240901-42; (decreased amount) pappaa<sa17987/sa17987> (AB) ZDB-PUB-240901-42; (chondrocyte morphology) pappaa<sa17987/sa17987>; y1Tg (AB) ZDB-PUB-240901-42; 1 more
- pbx4: (fused with ceratohyal cartilage) pbx4<b557/b557> ZDB-PUB-011109-11; (decreased size) pbx4<b557/b557> ZDB-PUB-011109-11
- pes1: (fused with Meckel's cartilage) pes<hi2Tg/hi2Tg> ZDB-PUB-970207-3
- pgap1: (shape) WT + MO1-pgap1 ZDB-PUB-120514-16
- pheta1: (decreased area) pheta1<vt2/vt2> ZDB-PUB-200403-16
- pheta2: (decreased area) pheta2<vt3/vt3> ZDB-PUB-200403-16; (increased amount) pheta2<vt3/vt3> ZDB-PUB-200403-16
- phf21ab: (deformed) WT + MO1-phf21ab ZDB-PUB-120718-1
- pitx2: (position) WT + MO4-pitx2 ZDB-PUB-120207-8; (hypoplastic) WT + MO4-pitx2 ZDB-PUB-120207-8; (shape) WT + MO4-pitx2 ZDB-PUB-120207-8; 2 more
- pknox1.2 (pbx/knotted 1 homeobox 1.2): (malformed) WT + MO1-pknox1.2 ZDB-PUB-100504-7; (decreased size) WT + MO1-pknox1.2 ZDB-PUB-100504-7
- plcb3: (decreased length) plcb3<th210/th210> (AB) ZDB-PUB-070210-22; (deformed) plcb3<th210/th210> (AB) ZDB-PUB-070210-22; (decreased size) plcb3<th210/th210> ZDB-PUB-970210-30; 1 more
- pls3: (malformed) zf195Tg + MO2-pls3 ZDB-PUB-131107-1; (decreased length) zf195Tg + MO2-pls3 ZDB-PUB-240915-13; (spatial pattern) zf195Tg + MO2-pls3 ZDB-PUB-240915-13; 1 more
- pmm2: (decreased distance ceratohyal cartilage) WT + MO2-pmm2 ZDB-PUB-120909-7; (morphology) WT + MO2-pmm2 ZDB-PUB-120909-7; (shortened) pmm2<sa10150/sa10150> ZDB-PUB-211117-6; 3 more
- pold1: (sharp) pold1<tf21c/tf21c> ZDB-PUB-970210-29; (decreased width) pold1<tf21c/tf21c> ZDB-PUB-970210-29
- polr1a: (unfused from Meckel's cartilage) polr1a<hi3639Tg/hi3639Tg> ZDB-PUB-180512-7; (decreased size) polr1a<hi3639Tg/hi3639Tg> ZDB-PUB-180512-7
- polr1c: (decreased size) polr1c<hi1124Tg/hi1124Tg> ZDB-PUB-160725-1; (malformed) polr1c<hi1124Tg/hi1124Tg> ZDB-PUB-180523-8
- polr1d: (malformed) polr1d<hi2393Tg/hi2393Tg> ZDB-PUB-180523-8; (decreased size) polr1d<hi2393Tg/hi2393Tg> ZDB-PUB-160725-1
- ponzr1: (deformed) WT + MO1-ponzr1 ZDB-PUB-070614-15
- prdm16: (decreased distance palatoquadrate cartilage) prdm16<co1006/co1006> ZDB-PUB-200212-13; (hypoplastic) prdm16<co1006/co1006> ZDB-PUB-200212-13; (shortened) WT + MO2-prdm16 ZDB-PUB-121120-12
- prdm5: (shortened) prdm5<hi61Tg/hi61Tg> ZDB-PUB-121120-12
- psmb1: (decreased size) psmb1<hi2939Tg/hi2939Tg> ZDB-PUB-221209-7; (decreased size) psmb1<hi2939Tg/hi2939Tg> ZDB-PUB-240823-2; (chondrocyte decreased amount) psmb1<hi2939Tg/hi2939Tg> ZDB-PUB-240823-2; 1 more
- psmc6 (proteasome 26S subunit, ATPase 6): (decreased size) psmc6<hi3593Tg/hi3593Tg> ZDB-PUB-221209-7
- psmd7: (morphology) AB + MO1-psmd7 ZDB-PUB-170430-8
- ptch1: (osteoblast increased amount) ptch1<tj222/tj222> ZDB-PUB-091120-45; (osteoblast increased amount) ptch1<tj222/tj222>; zf132Tg ZDB-PUB-091120-45
- ptch2 (patched 2): (osteoblast increased amount) ptch2<hu1602/hu1602>; zf132Tg ZDB-PUB-091120-45; (osteoblast increased amount) ptch2<hu1602/hu1602> ZDB-PUB-091120-45; (osteoclast differentiated) ptch2<hu1602/hu1602> ZDB-PUB-091120-45
- pth1a: (decreased distribution) WT + MO2-pth1a ZDB-PUB-150415-2; (decreased amount) WT + MO2-pth1a ZDB-PUB-150415-2; (decreased length) WT + MO2-pth1a ZDB-PUB-150415-2
- radil: (hypoplastic) WT + CRISPR1-radil + CRISPR2-radil ZDB-PUB-221210-9
- rbm24a: (absent) WT + MO1-rbm24a ZDB-PUB-140830-3
- rerea: (cartilage development disrupted) rerea<tb210/tb210>; ba2Tg ZDB-PUB-141024-1; (sloped downward) rerea<tb210/tb210> ZDB-PUB-970210-29
- rfc2: (increased angle to Meckel's cartilage) rfc2<ck179a/ck179a> ZDB-PUB-241008-4; (decreased length) rfc2<ck179a/ck179a> ZDB-PUB-241008-4
- rfc5 (replication factor C (activator 1) 5): (increased angle to Meckel's cartilage) rfc5<ck171a/ck171a> ZDB-PUB-241008-4
- rgp1: (malformed) AB + CRISPR1-rgp1 ZDB-PUB-200115-5; (decreased length) rgp1<vmc6/vmc6> (AB) ZDB-PUB-230228-32; (decreased length) rgp1<vmc5/vmc5> (AB) ZDB-PUB-230228-32; 2 more
- ric1: (decreased length) ric1<m715/m715> (AB) ZDB-PUB-200115-5; (malformed) ric1<m715/m715> (AB) ZDB-PUB-200115-5; (malformed) ric1<m641/m641> (AB) ZDB-PUB-200115-5; 4 more
- rmrp: (chondrocyte disorganized) rmrp<zf3563/zf3563> ZDB-PUB-190627-12
- roh: (mislocalised dorsally) roh<m193/m193> (AB) ZDB-PUB-970210-31
- rpl13 (ribosomal protein L13): (decreased width) rpl13<upv3/upv3> ZDB-PUB-201002-24
- rptor: (decreased length) rptor<au93/au93> (AB) ZDB-PUB-240322-2
- rspo3: (decreased length) rspo3<zf3495/zf3495> ZDB-PUB-210314-3
- runx3: (aplastic) WT + MO1-runx3 ZDB-PUB-121206-47
- s1pr2: (disorganized) s1pr2<m93/m93> ZDB-PUB-120106-5; (malformed) s1pr2<m93/m93> ZDB-PUB-120106-5; (hypoplastic) s1pr2<m93/m93> ZDB-PUB-120106-5; 1 more
- sar1b: (decreased size) AB + MO1-sar1b ZDB-PUB-150107-8
- scrib (scribble planar cell polarity protein): (deformed) scrib<rw468/rw468> ZDB-PUB-151016-16
- scxa: (ligament decreased amount) scxa<kg170/kg170> (AB) ZDB-PUB-190518-9
- sec13: (malformed) WT + MO1-sec13 ZDB-PUB-080826-30; (malformed) WT + MO2-sec13 ZDB-PUB-080826-30
- sec24d: (decreased length) AB + MO1-sec24d ZDB-PUB-100511-10; (chondrocyte length) sec24d<m494/m494> (AB) ZDB-PUB-100511-10; (chondrocyte disorganized) sec24d<m494/m494> (AB) ZDB-PUB-100511-10; 3 more
- sgo1: (morphology) sgo1<hu13334/hu13334> (TL) ZDB-PUB-220312-4
- sh3pxd2aa: (absent) WT + MO1-sh3pxd2aa + MO2-sh3pxd2aa ZDB-PUB-110803-32
- skib: (flat) WT + MO1-skib ZDB-PUB-121010-38; (shortened) WT + MO1-skib ZDB-PUB-121010-38
- slc10a7: (decreased size) WT + MO1-slc10a7 ZDB-PUB-180609-12
- smad5: (decreased length) smad5<b1100/b1100> ZDB-PUB-111027-51; (position) smad5<b1100/b1100> ZDB-PUB-111027-51; (overlap with Meckel's cartilage) smad5<b1100/b1100> ZDB-PUB-111027-51; 1 more
- smarca4a: (decreased size) smarca4a<s481/s481> ZDB-PUB-151111-3
- smc5: (decreased distance ceratohyal cartilage) smc5<rj51/rj51> ZDB-PUB-230112-1
- sox32: (decreased size) sox32<ta56/ta56>; kca4Tg/+ ZDB-PUB-120106-5; (shape) sox32<ta56/ta56>; kca4Tg/+ ZDB-PUB-120106-5; (decreased size) sox32<ta56/ta56>; el137Tg; kca4Tg/+ ZDB-PUB-120106-5
- sox9a: (decreased size) sox9a<tw37/+>; sox9a<hi1134Tg/+> ZDB-PUB-021030-1; (decreased size) sox9a<tw37/tw37> ZDB-PUB-021030-1; (decreased size) WT + MO2-sox9a + MO3-sox9a ZDB-PUB-021030-1; 5 more
- sox9b: (decreased size) WT + MO2-sox9b + MO3-sox9b ZDB-PUB-050209-1
- sparc (secreted protein, acidic, cysteine-rich (osteonectin)): (decreased size) AB + MO3-sparc ZDB-PUB-080429-7; (aplastic) AB + MO3-sparc ZDB-PUB-080429-7; (decreased size) AB + MO2-sparc ZDB-PUB-080429-7
- specc1: (absent) WT + MO1-specc1 ZDB-PUB-110629-38
- spl: (mislocalised ventrally) spl<m636/m636> (AB) ZDB-PUB-970210-31
- spns2: (aplastic) spns2<b1110/b1110> ZDB-PUB-120106-5; (decreased length) spns2<ko157/ko157> ZDB-PUB-130904-3; (disorganized) spns2<b1110/b1110> ZDB-PUB-120106-5; 2 more
- src: (morphology) la2Tg + MO3-src ZDB-PUB-160305-14
- stra6: (deformed) AB/TL + MO2-stra6 ZDB-PUB-080309-28
- taf5: (decreased length) taf5<stl325/stl325> ZDB-PUB-231002-109
- tasp1: (decreased size) tasp1<s4006/s4006> (EKW) ZDB-PUB-220506-23
- tbo: (mislocalised ventrally) tbo<m182/m182> (AB) ZDB-PUB-970210-31
- tbx1: (decreased size) AB + MO2-tbx1 ZDB-PUB-100614-24; (inverted) tbx1<tu285/tu285> ZDB-PUB-970210-30; (mislocalised ventrally) tbx1<tu285/tu285> ZDB-PUB-970210-30; 4 more
- tfap2a: (malformed) TU + MO4-tfap2a ZDB-PUB-190605-5; (decreased length) tfap2a<m780/m780> (AB) ZDB-PUB-970210-31; (decreased size) tfap2a<m780/m780> (AB) ZDB-PUB-970210-31; 5 more
- tfap2e: (morphology) AB/TL + MO2-tfap2e ZDB-PUB-250109-32; (morphology) AB/TL + MO3-tfap2e ZDB-PUB-250109-32
- tgfb2 (transforming growth factor, beta 2): (decreased size) AB + MO1-tgfb2 ZDB-PUB-111027-51
- tgfb3: (hypoplastic) SING + MO1-tgfb3 + MO2-tgfb3 ZDB-PUB-100427-5; (hypoplastic) SING + MO2-tgfb3 ZDB-PUB-100427-5; (hypoplastic) SING + MO1-tgfb3 ZDB-PUB-100427-5; 1 more
- thap11: (immature) WT + MO1-thap11 ZDB-PUB-170428-1
- tinagl1 (tubulointerstitial nephritis antigen-like 1): (shape) TU + MO2-tinagl1 + MO3-tinagl1 ZDB-PUB-160601-3; (decreased size) TU + MO2-tinagl1 + MO3-tinagl1 ZDB-PUB-160601-3; (physical object quality) TU + MO3-tinagl1 ZDB-PUB-160601-3; 2 more
- tln1: (decreased length) tln1<hi3093Tg/hi3093Tg> ZDB-PUB-180502-4; (hypoplastic) tln1<hi3093Tg/hi3093Tg> ZDB-PUB-180502-4
- tmem165 (transmembrane protein 165): (cell decreased amount) WT + MO2-tmem165 ZDB-PUB-150123-8; (shape) WT + MO2-tmem165 ZDB-PUB-150123-8
- tnfaip3: (morphology) AB + MO1-tnfaip3 ZDB-PUB-170430-8
- trrap: (decreased size) WT + CRISPR4-trrap + CRISPR5-trrap ZDB-PUB-211224-4
- tshz2: (malformed) WT + MO2-tshz2 ZDB-PUB-130416-20; (malformed) WT + MO1-tshz2 ZDB-PUB-130416-20
- uba2: (morphology) uba2<nni101/nni101> (AB/TL) ZDB-PUB-210528-4
- uchl5: (morphology) AB + MO1-uchl5 ZDB-PUB-170430-8
- unc45b: (decreased length) AB + MO1-unc45b ZDB-PUB-061229-29; (shortened) unc45b<sb60/sb60> ZDB-PUB-121130-10; (displaced) AB + MO1-unc45b ZDB-PUB-061229-29
- unm_tc4: (mislocalised posteriorly) unm_tc4<tc4/tc4> ZDB-PUB-970210-30; (kinked) unm_tc4<tc4/tc4> ZDB-PUB-970210-30
- unm_tg212: (mislocalised ventrally) unm_tg212<tg212/tg212> ZDB-PUB-970210-30
- unm_ti236: (decreased size) unm_ti236<ti236/ti236> ZDB-PUB-970210-30
- unm_tj214: (mislocalised dorsally) unm_tj214<tj214/tj214> ZDB-PUB-970210-30
- unm_tn17: (mislocalised posteriorly) unm_tn17<tn17/tn17> ZDB-PUB-970210-30
- unm_to119e: (decreased size) unm_to119e<to119e/to119e> ZDB-PUB-970210-30
- unm_to259b: (decreased length) unm_to259b<to259b/to259b> ZDB-PUB-970210-30
- unm_to274: (mislocalised ventrally) unm_to274<to274/to274> ZDB-PUB-970210-30
- unm_tv42b: (decreased size) unm_tv42b<tv42b/tv42b> ZDB-PUB-970210-30
- unm_tx224: (decreased length) unm_tx224<tx224/tx224> ZDB-PUB-970210-30
- unm_tx238c: (mislocalised ventrally) unm_tx238c<tx238c/tx238c> ZDB-PUB-970210-30
- unm_ty118a: (decreased size) unm_ty118a<ty118a/ty118a> ZDB-PUB-970210-30
- unm_ty22e: (decreased size) unm_ty22e<ty22e/ty22e> ZDB-PUB-970210-30
- usb1: (misaligned with palatoquadrate cartilage) AB + MO3-usb1 ZDB-PUB-151103-3; (shape) AB + MO3-usb1 ZDB-PUB-151103-3; (misaligned with palatoquadrate cartilage) AB + MO4-usb1 ZDB-PUB-151103-3; 1 more
- usp15: (morphology) AB + MO1-usp15 ZDB-PUB-170430-8
- usp18: (morphology) AB + MO1-usp18 ZDB-PUB-170430-8
- usp20 (ubiquitin specific peptidase 20): (morphology) AB + MO1-usp20 ZDB-PUB-170430-8
- usp21: (morphology) AB + MO1-usp21 ZDB-PUB-170430-8
- usp36: (morphology) AB + MO1-usp36 ZDB-PUB-170430-8
- usp37: (morphology) AB + MO1-usp37 ZDB-PUB-170430-8
- usp39: (morphology) AB + MO1-usp39 ZDB-PUB-170430-8
- usp44: (morphology) AB + MO1-usp44 ZDB-PUB-170430-8
- usp5 (ubiquitin specific peptidase 5 (isopeptidase T)): (morphology) AB + MO1-usp5 ZDB-PUB-170430-8
- usp7: (morphology) AB + MO1-usp7 ZDB-PUB-170430-8
- uxs1: (decreased length) uxs1<hi954Tg/hi954Tg>; y1Tg ZDB-PUB-120809-5; (anterior side decreased distance ceratohyal cartilage posterior side) uxs1<hi954Tg/hi954Tg>; y1Tg ZDB-PUB-120809-5; (aplastic) uxs1<w60/w60> ZDB-PUB-100317-28
- vangl2: (deformed) vangl2<m209/m209> ZDB-PUB-151016-16
- vdra: (decreased length) vdr<tft100/tft100> (AB) ZDB-PUB-110119-23
- vdrb: (absent) AB + MO2-vdrb + MO4-tp53 ZDB-PUB-190627-2
- vgll2a: (hypoplastic) WT + MO2-vgll2a ZDB-PUB-110713-55
- vwa1: (hypoplastic) TU + CRISPR4-vwa1 ZDB-PUB-230429-51; (hypoplastic) vwa1<pkm101/pkm101> (TU) ZDB-PUB-230429-51; (morphology) WT + MO2-vwa1 ZDB-PUB-210210-6; 2 more
- wars1: (decreased length) NHGRI-1 + CRISPR1-wars1 + CRISPR2-wars1 + CRISPR3-wars1 + CRISPR4-wars1 ZDB-PUB-220712-12
- wdr11: (decreased size) AB/TL + MO1-wdr11 ZDB-PUB-171222-2; (decreased size) AB/TL + MO2-wdr11 ZDB-PUB-171222-2
- wls: (increased amount) wls<c186/c186> ZDB-PUB-161203-3; (shortened) wls<c186/c186> ZDB-PUB-161203-3; (decreased size) AB + MO1-wls ZDB-PUB-150503-1; 4 more
- wnt11f2: (deformed) wnt11f2<tz216/tz216> ZDB-PUB-151016-16
- wnt16: (joint morphology) hu5910Tg + MO1-wnt16 ZDB-PUB-170708-7; (joint morphology) hu5910Tg + CRISPR1-wnt16 + CRISPR2-wnt16 ZDB-PUB-170708-7
- wnt5b: (chondrocyte positional polarity) wnt5b<hi2735bTg/hi2735bTg>; ir937Tg ZDB-PUB-161203-3; (shortened) wnt5b<hi2735bTg/hi2735bTg> ZDB-PUB-161203-3; (mislocalised posteriorly) wnt5b<te1c/te1c> ZDB-PUB-970210-30; 14 more
- wnt9a: (shortened) wnt9a<zf754/zf754> ZDB-PUB-161203-3; (chondrocyte morphology) wnt9a<zf754/zf754>; ir937Tg ZDB-PUB-161203-3; (chondrocyte positional polarity) wnt9a<zf754/zf754>; ir937Tg ZDB-PUB-161203-3
- wnt9b: (malformed) AB + MO2-wnt9b ZDB-PUB-151112-9; (decreased size) AB + MO2-wnt9b ZDB-PUB-151112-9
- yap1: (decreased length) AB + MO2-yap1 ZDB-PUB-090429-7
- zfhx4: (decreased distribution) RW + MO2-zfhx4 ZDB-PUB-240926-3; (spatial pattern) RW + MO2-zfhx4 ZDB-PUB-240926-3; (morphology) RW + MO2-zfhx4 ZDB-PUB-240926-3; 14 more
- znf143b: (broken) AB/TL + MO3-znf143b ZDB-PUB-240415-8; (decreased length) AB/TL + MO3-znf143b ZDB-PUB-240415-8
- znf385c: (endochondral ossification premature) WT + MO1-znf385c ZDB-PUB-150201-4; (decreased width) WT + MO1-znf385c ZDB-PUB-150201-4; (decreased width) ba2Tg + MO1-znf385c ZDB-PUB-150201-4

Further genes annotated to more specific terms (1):
- crocc2 (ciliary rootlet coiled-coil, rootletin family member 2)
